GO term: phospholipid efflux
Species: Homo sapiens
Database: Gene Ontology annotations
Description: The directed movement of a phospholipid out of a cell or organelle.
Identifier: GO:0033700
Synonyms: phospholipid export
Parent terms: is a phospholipid transport
Aspect: biological process
Evidence codes: IBA biological aspect of ancestor; IDA direct assay; IEA electronic annotation; IGI genetic interaction; IMP mutant phenotype

Genes annotated directly (13):
- ABCG1 (ATP binding cassette subfamily G member 1): involved in, IMP PMID:16702602
- APOA2 (apolipoprotein A2): involved in, IDA PMID:11162594
- ABCA1 (ATP binding cassette subfamily A member 1): involved in, IDA PMID:10431236; IDA PMID:11162594; IMP PMID:16702602; IMP PMID:19556522; 3 more
- APOE (apolipoprotein E): involved in, IDA PMID:11162594; IBA
- APOA4 (apolipoprotein A4): involved in, IDA PMID:11162594; IBA
- APOC3 (apolipoprotein C3): involved in, IDA PMID:11162594
- APOC1 (apolipoprotein C1): involved in, IDA PMID:11162594
- ABCA12 (ATP binding cassette subfamily A member 12): involved in, IMP (occurs in macrophage) PMID:23931754
- ABCA7 (ATP binding cassette subfamily A member 7): involved in, IDA PMID:14570867; IGI with APOA1, APOE (has target start location cytoplasmic side of plasma membrane; has target end location external side of plasma membrane) PMID:28373057; IBA; IEA
- APOC2 (apolipoprotein C2): involved in, IDA PMID:11162594
- SPNS1 (SPNS lysolipid transporter 1, lysophospholipid): involved in, IBA
- APOA1 (apolipoprotein A1): involved in, IDA PMID:11162594; IDA PMID:14703508; IBA
- APOA5 (apolipoprotein A5): involved in, IBA
